Mesenchymal cell, Kidney
Homo sapiens, CellMarker 2.0

Cell Ontology: CL:0008019
Papers: In Vivo Developmental Trajectories of Human Podocyte Inform In Vitro Differentiation of Pluripotent Stem Cell-Derived Podocytes. Developmental cell 2019 (PMID 31265809) | SARS-CoV-2 infects the human kidney and drives fibrosis in kidney organoids. Cell stem cell 2022 (PMID 35032430) | Integrated single-cell sequencing and histopathological analyses reveal diverse injury and repair responses in a participant with acute kidney injury: a clinical-molecular-pathologic correlation. Kidney international 2022 (PMID 35339536)
Tissue: Kidney
Condition: normal

Marker genes (11):
- Clusterin: review (PMID 35339536)
- COL3A1 (collagen type III alpha 1 chain): experiment (PMID 35032430)
- COL4A1 (collagen type IV alpha 1 chain): review (PMID 35339536)
- Cystatin C: review (PMID 35339536)
- HAVCR1 (hepatitis A virus cellular receptor 1): reported as KIM1; review (PMID 35339536)
- LCN2 (lipocalin 2): reported as NGAL; review (PMID 35339536)
- PDGFRA (platelet derived growth factor receptor alpha): experiment (PMID 35032430)
- PDGFRB (platelet derived growth factor receptor beta): review (PMID 31265809)
- PITX2 (paired like homeodomain 2): experiment (PMID 35032430)
- VIM (vimentin): review (PMID 35339536)
- ZEB1 (zinc finger E-box binding homeobox 1): review (PMID 35339536)
